GO term: histone H4K20 methyltransferase activity
Species: Rattus norvegicus
Database: Gene Ontology annotations
Description: Catalysis of the reaction: S-adenosyl-L-methionine + histone H4 L-lysine (position 20) = S-adenosyl-L-homocysteine + histone H4 N6-methyl-L-lysine (position 20). This reaction is the addition of a methyl group to the lysine residue at position 20 of the histone H4 protein.
Identifier: GO:0042799
Synonyms: histone H4 lysine 20-specific methyltransferase activity; histone H4K20 methylation; histone lysine N-methyltransferase activity (H4-K20 specific); histone methylase activity (H4-K20 specific); histone methyltransferase activity (H4-K20 specific); histone-H4K20 methyltransferase activity
Parent terms: is a protein-lysine N-methyltransferase activity; is a histone H4 methyltransferase activity
Child terms with annotated genes: histone H4K20me methyltransferase activity (5); histone H4K20 trimethyltransferase activity (1); histone H4K20 monomethyltransferase activity (7)
Aspect: molecular function
Evidence codes: IBA biological aspect of ancestor; IEA electronic annotation; ISO sequence orthology; ISS sequence or structural similarity

Genes annotated directly (7):
- Setd4 (SET domain containing 4): enables, ISO
- Kmt5al1 (lysine methyltransferase 5A like 1): enables, IEA; IBA
- Nsd1 (nuclear receptor binding SET domain protein 1): enables, ISO
- Kmt5a (lysine methyltransferase 5A): enables, IEA; IBA; ISO
- Kmt5c (lysine methyltransferase 5C): enables, IEA; ISS; IBA; ISO
- Smyd5 (SMYD family member 5): enables, IEA; IBA; ISO
- Kmt5b (lysine methyltransferase 5B): enables, IEA; ISS; IBA; ISO

Further genes annotated to more specific terms (3):
- Prdm6 (PR/SET domain 6)
- Prdm9 (PR/SET domain 9)
- Tp53bp1 (tumor protein p53 binding protein 1)
